Parathyroid Diseases
Homo sapiens, Enrichr library DisGeNET

Set type: genes associated with a disease
Resource: https://www.disgenet.org

Genes (24):
- MT1A (metallothionein 1A)
- ACKR3 (atypical chemokine receptor 3)
- MEN1 (menin 1)
- CXCR6 (C-X-C motif chemokine receptor 6)
- NTRK1 (neurotrophic receptor tyrosine kinase 1)
- PTEN (phosphatase and tensin homolog)
- PTH (parathyroid hormone)
- LEP (leptin)
- SLC22A3 (solute carrier family 22 member 3)
- CASR (calcium sensing receptor)
- ADRA2B (adrenoceptor alpha 2B)
- GPR42 (G protein-coupled receptor 42)
- CDKN1B (cyclin dependent kinase inhibitor 1B)
- CDC73 (cell division cycle 73)
- EDNRA (endothelin receptor type A)
- OSCP1 (organic solute carrier partner 1)
- CALCA (calcitonin related polypeptide alpha)
- BRS3 (bombesin receptor subtype 3)
- NR4A3 (nuclear receptor subfamily 4 group A member 3)
- RET (ret proto-oncogene)
- KL (klotho)
- LPAR2 (lysophosphatidic acid receptor 2)
- ADRA1A (adrenoceptor alpha 1A)
- SSTR4 (somatostatin receptor 4)
